# positive regulation of G2/M transition of mitotic cell cycle

Organism: Bos taurus
Source: Gene Ontology annotations
Aspect: biological process
Evidence codes: IBA biological aspect of ancestor; IEA electronic annotation; ISS sequence or structural similarity

Any signaling pathway that activates or increases the activity of a cell cycle cyclin-dependent protein kinase to modulate the switch from G2 phase to M phase of the mitotic cell cycle.

Genes annotated directly (4):
- CCND1 (cyclin D1): involved in, ISS
- CDC25C (cell division cycle 25C): involved in, IBA
- CDC25A (cell division cycle 25A): involved in, ISS; IBA; IEA
- CDK4 (cyclin dependent kinase 4): involved in, ISS

Genes annotated directly: involved in, IEA (7):
- DTL (denticleless E3 ubiquitin protein ligase homolog)
- FBXO5 (F-box protein 5)
- RAD51B (RAD51 paralog B)
- RAD51C (RAD51 paralog C)
- RRM1 (ribonucleotide reductase catalytic subunit M1)
- STOX1 (storkhead box 1)
- VPS4B (vacuolar protein sorting 4 homolog B)

Identifier: GO:0010971
Synonyms: positive regulation of mitotic entry
Parent terms: is a regulation of G2/M transition of mitotic cell cycle; is a positive regulation of mitotic cell cycle phase transition; is a positive regulation of cell cycle G2/M phase transition
Regulates: positively regulates G2/M transition of mitotic cell cycle
